Joubert syndrome with renal defect
Homo sapiens, Orphanet rare diseases and associated genes

Joubert syndrome with renal defect is a rare subtype of Joubert syndrome and related disorders (JSRD) characterized by the neurological features of JS associated with renal disease, in the absence of retinopathy.

Identifier: ORPHA:220497
Parent terms: is a Joubert syndrome; is a Multiple congenital anomalies/dysmorphic syndrome-intellectual disability; is a Genetic multiple congenital anomalies/dysmorphic syndrome-intellectual disability; is a Genetic cystic renal disease; is a Renal ciliopathy; is a Retinal ciliopathy due to mutation in nephronophthisis gene; is a Syndrome with a cerebellar malformation as a major feature; is a Rare disorder potentially indicated for kidney transplant

Associated genes (3):
- NPHP1 (nephrocystin 1): disease-causing germline mutation(s), PMID:20615230 PMID:20301500
- RPGRIP1L (RPGRIP1 like): disease-causing germline mutation(s), PMID:20615230 PMID:20301500
- TMEM237 (transmembrane protein 237): disease-causing germline mutation(s), PMID:20301500 PMID:22152675
